Organism: Homo sapiens
Source: ChEA3, ARCHS4 co-expression library
Content: the 300 genes whose expression follows the factor's most closely across public RNA-seq samples

Co-expressed genes (300):
ABRAXAS1 PPP1CC CDC50CP ACBD3 STK26 FLT1P1 MIS18BP1 ZBTB11 UHMK1 RPL29P22 UBL3 NUFIP2 ATP11B SP1 ZDHHC20 SMCHD1 TRIP12 EIF4B RNF169 MCL1 XPO1 TMPO HNRNPU PTBP3 TPT1
MED13L RASA1 LNPEP ELK4 IQGAP1 ACTR2 GSK3B OSBPL8 U2SURP SMCR8 DOCK2 PICALM NIN RBM12 DYRK1A PTAR1 PANK3 ERBIN BMP2K MAP3K1 ZBTB34 CILK1 MED13 UBR5 MICU2
NUP153 TMEM123 STRN CNOT1 ESYT2 RELCH SMG1 TCF20 LMNB1 DDX17 BIRC6 PDS5A HNRNPK RPL23AP14 PLCG2 WDR26 MBNL1 KLF13 WASH5P RESF1 KDM7A NMTRS-TGA3-1 IGHD1-1 IGHD1-14 IGHD1-20
IGHD1-26 IGHD1-7 IGHD1OR15-1A IGHD1OR15-1B IGHD2-21 IGHD4-11 IGHD4-17 IGHD4-23 IGHD4-4 IGHD4OR15-4A IGHD4OR15-4B IGHD5-12 IGHD5-18 IGHD5-24 IGHD5-5 IGHD5OR15-5A IGHD5OR15-5B IGHD6-13 IGHD6-19 IGHD6-25 IGHD6-6 IGHD7-27 IGHVIII-22-2 TRBD1 TRDD1
TRDD2 TRDD3 TRIM60P10Y TOPBP1 ELOCP4 ZNF217 IGHD3OR15-3A IGHD3OR15-3B KRTAP5-14P SFPQ IGF2R TSPY21P ELOCP13 NOTCH2 YWHAEP2 SETX CANX ATM SF3B1 TSPY16P MTND3P3 PCNX1 IGHD2OR15-2A IGHD2OR15-2B ZC3H11A
CAPRIN1 SRSF1 BACH1 DICER1 ELOCP9 UQCR11 ZFP91 TNPO1 RPL31P58 DOCK11 CDY8P PPP4R3A LRRK2 RAD23B STT3B IPO7 AHNAK GPBP1L1 SCAF8 ROMO1 CSDE1 MTND3P20 BLTP2 NSD1 TPT1P13
DHX9 EPB41 DDX3X UTRN ISY1-RAB43 DHX15 CLTC MEX3C CDKN1B PPP4R2 ZFAND1 KDM3B ACAP2 NDUFA11 AFF1 TM9SF3 COX6A1 USP24 TLR4 UBE3C USP32 CMTM6 SPCS3 CMPK1 IGKV2D-36
WDR82 PPP4R3B ELOCP10 ELOCP34 ELOB POLR2F DDX6 KHNYN ANAPC11 SNRPEP5 LRPPRC LRBA PBX2 USP34 UQCRQ NDUFB11 HIPK1 NRAS NDUFA13 ACIN1 COX5B NDUFB8 IKZF1 SLC38A1 CUTA
NAA38 RLIM EBAG9 RBM15 EIF4G2 PHPT1 UBL5 USP9YP24 AHCTF1 ICE1 RIC1 HECTD1 MAPK14 CRIPTOP1 SPOPL ZDHHC5 SSH2 PPP1R15B ATP5MC1 STAG1 COX6B1 BRK1P2 AGFG1 RBM12B PTPRC
ATXN1L ARFGEF1 HNRNPL KRTCAP2 MTPN DOCK8 NDUFA3 UBTF KDM2A PRKDC IGHVII-67-1 GNA13 COX4I1 EMB CNPY2 CREBZF LCP1 ARL2 PURB UBQLN1 NR2C2 ZNRF2 WAPL NCOA2 NDUFA2
USP7 CEP192 RANBP2 POLR2L COXFA4 UQCR10 G3BP1 N4BP1 ANAPC1 NDUFS5 DNAJC13 ATP5IF1 KDM5C FBXL3 MACF1 TXNIP MTA2 SORL1 APAF1 CDK13 NOP9 UGGT1 CAB39 BPNT2 RNASEK
MBTD1 FAM120A NUP205 WASHC4 MAP3K2 RASSF3 TLR1 PDE7A COX7A2 ELOCP17 VCPIP1 DENND11 ERMP1 FAM53B NFYA NDUFA7 PAK2 CHD8 ECPAS CTSS NDUFB2 TLR8 PPTC7 RAD21 H2AC21

Transcription factor: SP3 (Sp3 transcription factor)
